neural precursor cell proliferation
Danio rerio, ZFIN single-gene phenotypes, by affected structure or process

The multiplication or reproduction of neural precursor cells, resulting in the expansion of a cell population. A neural precursor cell is either a nervous system stem cell or a nervous system progenitor cell.

Identifier: GO:0061351
Parent terms: is a cell population proliferation
Child terms with annotated genes: neuroblast proliferation (1); cell proliferation in hindbrain (17); cell proliferation in forebrain (8); cell proliferation in midbrain (14); oligodendrocyte progenitor proliferation (3)
Aspect: biological process

Genes whose perturbation gives this phenotype (5):
- dner (delta/notch like EGF repeat containing): (increased rate) TU + MO1-dner ZDB-PUB-130129-2; (increased rate) TU + MO2-dner ZDB-PUB-130129-2
- her2 (hairy-related 2): (decreased process quality) TU + MO2-her2 ZDB-PUB-141203-63
- kmt2a (lysine methyltransferase 2A): (decreased process quality) WT + MO5-kmt2a ZDB-PUB-141007-3
- ocrl (OCRL inositol polyphosphate-5-phosphatase): (decreased occurrence) ocrl<umc5Tg/umc5Tg> ZDB-PUB-120111-6
- tpp1 (tripeptidyl peptidase I): (disrupted) tpp1<sa11/sa11> ZDB-PUB-130423-4

Further genes annotated to more specific terms (33):
pnn, prdm12b, tcf7l1b, gbx2, gas2l3, rfng, lef1, apc, lrp5, adgrg1, nlk2, notch3, scrt2, znf644a, tp53, kctd13, csrnp1b, auts2a, med12, leo1, cetn4, fgf16, wnt1, socs3b, fgf8a,
etfdh, chd8, cdh2, foxg1a, met, fgfr2, fgf22, ecrg4a
